Organism: Homo sapiens
Source: MSigDB 2026.2.Hs, Human Phenotype Ontology

Members (10):
- ABCD3 (ATP binding cassette subfamily D member 3)
- DYSF (dysferlin)
- GIPC1 (GIPC PDZ domain containing family member 1)
- GNE (glucosamine (UDP-N-acetyl)-2-epimerase/N-acetylmannosamine kinase)
- LRP12 (LDL receptor related protein 12)
- MTRFR (mitochondrial translation release factor in rescue)
- NOTCH2NLC (notch 2 N-terminal like C)
- NUTM2B-AS1 (NUTM2B antisense RNA 1)
- RILPL1 (Rab interacting lysosomal protein like 1)
- TTN (titin)

Set: HP_TIBIALIS_MUSCLE_WEAKNESS
Tibialis muscle weakness. Muscle weakness affecting the tibialis anterior muscle. [https://orcid.org/0000-0002-0736-9199]
Exact source: HP:0008963
